Relations of Homo sapiens DAO in MSigDB transcription factor motif sets, through Pathway Commons

DAO has its expression controlled by LEF1; REPIN1.